# Vldlr

Organism: Mus musculus
Source: miEAA, NPInter mature

microRNAs (59):
- mmu-miR-295-3p
- mmu-miR-137-3p
- mmu-miR-6383
- mmu-miR-290a-3p
- mmu-miR-467a-3p
- mmu-miR-200a-3p
- mmu-miR-200c-3p
- mmu-miR-99a-5p
- mmu-miR-467e-3p
- mmu-miR-200b-3p
- mmu-miR-466b-3p
- mmu-miR-291a-3p
- mmu-miR-694
- mmu-miR-410-3p
- mmu-miR-101a-3p
- mmu-miR-539-3p
- mmu-miR-292a-3p
- mmu-miR-302d-3p
- mmu-miR-302b-3p
- mmu-miR-20a-3p
- mmu-miR-99b-3p
- mmu-miR-1955-5p
- mmu-miR-1960
- mmu-miR-153-3p
- mmu-miR-297a-3p
- mmu-miR-297b-3p
- mmu-miR-376b-3p
- mmu-miR-466a-3p
- mmu-miR-105
- mmu-miR-429-3p
- mmu-miR-467b-3p
- mmu-miR-687
- mmu-miR-467c-5p
- mmu-miR-467d-3p
- mmu-miR-466d-3p
- mmu-miR-20b-3p
- mmu-miR-17-3p
- mmu-miR-291b-3p
- mmu-miR-100-5p
- mmu-miR-467g
- mmu-miR-297c-3p
- mmu-miR-1941-3p
- mmu-miR-294-3p
- mmu-miR-743b-3p
- mmu-miR-338-3p
- mmu-miR-141-3p
- mmu-miR-106b-3p
- mmu-miR-302c-3p
- mmu-miR-106a-5p
- mmu-miR-466c-3p
- mmu-miR-302a-3p
- mmu-miR-218-2-3p
- mmu-miR-466e-3p
- mmu-miR-93-3p
- mmu-miR-452-3p
- mmu-miR-186-3p
- mmu-miR-299a-3p
- mmu-miR-376c-3p
- mmu-miR-101b-3p
